microRNA set: cAMP biosynthetic process (GO:0006171)
Species: Mus musculus
Database: miEAA, GO Annotations indirect mature

microRNAs (21):
mmu-miR-133a-3p, mmu-miR-136-5p, mmu-miR-142a-3p, mmu-miR-149-5p, mmu-miR-181a-5p, mmu-miR-182-5p, mmu-miR-187-3p, mmu-miR-19b-3p, mmu-miR-207, mmu-miR-223-3p, mmu-miR-24-3p, mmu-miR-26a-5p, mmu-miR-3064-5p, mmu-miR-3085-3p, mmu-miR-3098-3p, mmu-miR-324-3p, mmu-miR-346-5p, mmu-miR-34b-5p, mmu-miR-683, mmu-miR-7b-5p, mmu-miR-9-5p
